Disease: dystransthyretinemic hyperthyroxinemia
Species: Rattus norvegicus
Database: Rat Genome Database disease ontology annotations
Description: A hyperthyroxinemia that is characterized by an increased affinity for thyroxine (T4) by transthyretin in clinically euthyroid individuals and that has material basis in heterozygous mutation in the TTR gene on chromosome 18q12.
Identifier: DOID:0080219
Synonyms: DTTRH; dysprealbuminemic hyperthyroxinemia; dystransthyretinemic euthyroidal hyperthyroxinemia; euthryroidal hyperthyroxinemia 2
Parent terms: is a autosomal dominant disease; is a hyperthyroxinemia
Evidence codes: ISO sequence orthology

Genes annotated directly (1):
- Ttr (transthyretin): ISO from CTD; ISO from OMIM; ISO from ClinVar PMID:10211412
